# Kleefstra syndrome due to a point mutation ORPHA:261652

Organism: Homo sapiens
Source: Enrichr library Orphanet Augmented 2021
Set type: genes associated with a disease
Resource: http://www.orphadata.org/

Genes (102):
- AGO3 (argonaute RISC catalytic component 3)
- AKAP9 (A-kinase anchoring protein 9)
- ALMS1 (ALMS1 centrosome and basal body associated protein)
- ANKHD1 (ankyrin repeat and KH domain containing 1)
- ARID1A (AT-rich interaction domain 1A)
- ARID1B (AT-rich interaction domain 1B)
- ARID2 (AT-rich interaction domain 2)
- ASH1L (ASH1 like histone lysine methyltransferase)
- ATAD2B (ATPase family AAA domain containing 2B)
- ATF7IP (activating transcription factor 7 interacting protein)
- ATP9B (ATPase phospholipid transporting 9B)
- BDP1 (BDP1 general transcription factor IIIB subunit)
- BIRC6 (baculoviral IAP repeat containing 6)
- BLTP1 (bridge-like lipid transfer protein family member 1)
- BOD1L1 (biorientation of chromosomes in cell division 1 like 1)
- BPTF (bromodomain PHD finger transcription factor)
- BRWD1 (bromodomain and WD repeat domain containing 1)
- C2CD3 (C2 domain containing 3 centriole elongation regulator)
- CDK13 (cyclin dependent kinase 13)
- CEP350 (centrosomal protein 350)
- CHD2 (chromodomain helicase DNA binding protein 2)
- CHD6 (chromodomain helicase DNA binding protein 6)
- CHD8 (chromodomain helicase DNA binding protein 8)
- CREBBP (CREB binding lysine acetyltransferase)
- DDHD1 (DDHD domain containing 1)
- DIP2A (DIP2 acetate--CoA ligase A)
- EHMT1 (euchromatic histone lysine methyltransferase 1)
- EP300 (EP300 lysine acetyltransferase)
- FAM193A (family with sequence similarity 193 member A)
- FRYL (FRY like transcription coactivator)
- GIGYF2 (GRB10 interacting GYF protein 2)
- GON4L (gon-4 like)
- HECTD4 (HECT domain E3 ubiquitin protein ligase 4)
- HELZ (helicase with zinc finger)
- HERC1 (HECT and RLD domain containing E3 ubiquitin protein ligase family member 1)
- INO80D (INO80 complex subunit D)
- KANSL1 (KAT8 regulatory NSL complex subunit 1)
- KAT6A (lysine acetyltransferase 6A)
- KAT6B (lysine acetyltransferase 6B)
- KDM5A (lysine demethylase 5A)
- KIAA1328 (KIAA1328)
- KMT2A (lysine methyltransferase 2A)
- KMT2C (lysine methyltransferase 2C)
- KMT2D (lysine methyltransferase 2D)
- KMT2E (lysine methyltransferase 2E (inactive))
- LRIG2 (leucine rich repeats and immunoglobulin like domains 2)
- LRRC37A2 (leucine rich repeat containing 37 member A2)
- MACF1 (microtubule actin crosslinking factor 1)
- MDM4 (MDM4 regulator of p53)
- MDN1 (midasin AAA ATPase 1)
- MED13L (mediator complex subunit 13L)
- MGA (MAX dimerization protein MGA)
- MYCBP2 (MYC binding protein 2)
- NCOR1 (nuclear receptor corepressor 1)
- NIPBL (NIPBL cohesin loading factor)
- NKTR (natural killer cell triggering receptor)
- NPIPB4 (nuclear pore complex interacting protein family member B4)
- NR2C2 (nuclear receptor subfamily 2 group C member 2)
- PCF11 (PCF11 cleavage and polyadenylation factor subunit)
- PCNT (pericentrin)
- PHC3 (polyhomeotic homolog 3)
- PHF3 (PHD finger protein 3)
- PHIP (PHIP subunit of CUL4-Ring ligase complex)
- POGZ (pogo transposable element derived with ZNF domain)
- POU2F1 (POU class 2 homeobox 1)
- PRR14L (proline rich 14 like)
- PRRC2C (proline rich coiled-coil 2C)
- RBM33 (RNA binding motif protein 33)
- RPAP2 (RNA polymerase II associated protein 2)
- SECISBP2 (SECIS binding protein 2)
- SETD2 (SET domain containing 2, histone lysine methyltransferase)
- SETD5 (SET domain containing 5)
- SETX (senataxin)
- SHPRH (SNF2 histone linker PHD RING helicase)
- SMG1 (SMG1 nonsense mediated mRNA decay associated PI3K related kinase)
- SMG1P1 (SMG1 pseudogene 1)
- SMG1P3 (SMG1 pseudogene 3)
- SON (SON DNA and RNA binding protein)
- SPEN (spen family transcriptional repressor)
- SPG11 (SPG11 vesicle trafficking associated, spatacsin)
- SZT2 (SZT2 subunit of KICSTOR complex)
- TAF1 (TATA-box binding protein associated factor 1)
- TNRC6B (trinucleotide repeat containing adaptor 6B)
- TRRAP (transformation/transcription domain associated protein)
- UBN2 (ubinuclein 2)
- UBR4 (ubiquitin protein ligase E3 component n-recognin 4)
- UBR5 (ubiquitin protein ligase E3 component n-recognin 5)
- USF3 (upstream transcription factor family member 3)
- USP34 (ubiquitin specific peptidase 34)
- VPS13B (vacuolar protein sorting 13 homolog B)
- VPS13C (vacuolar protein sorting 13 homolog C)
- VPS13D (vacuolar protein sorting 13 homolog D)
- WNK1 (WNK lysine deficient protein kinase 1)
- YLPM1 (YLP motif containing 1)
- ZBTB37 (zinc finger and BTB domain containing 37)
- ZNF236 (zinc finger protein 236)
- ZNF292 (zinc finger protein 292)
- ZNF431 (zinc finger protein 431)
- ZNF445 (zinc finger protein 445)
- ZNF587 (zinc finger protein 587)
- ZNF814 (zinc finger protein 814)
- ZZEF1 (zinc finger ZZ-type and EF-hand domain containing 1)
